PMC12486367-Supplementary_Data2.pdf-437-ZNF837_ZNF837
Homo sapiens, Harmonizome dataset Rummagene Transcription Factor Associations 2026

Study: PMC12486367
Set type: transcription factor
Association: gene-transcription factor associations from automated text-mining of biomedical literature
Measurement: association by text-mining

Genes (58):
- ANGPTL2 (angiopoietin like 2)
- ANXA6 (annexin A6)
- ARFIP1 (ARF interacting protein 1)
- ARHGAP8 (Rho GTPase activating protein 8)
- BRINP1 (BMP/retinoic acid inducible neural specific 1)
- CACTIN (cactin, spliceosome C complex subunit)
- CCL14 (C-C motif chemokine ligand 14)
- CDC42EP2 (CDC42 effector protein 2)
- CERS5 (ceramide synthase 5)
- CHCHD7 (coiled-coil-helix-coiled-coil-helix domain containing 7)
- CHMP2A (charged multivesicular body protein 2A)
- CHMP2B (charged multivesicular body protein 2B)
- CNKSR1 (connector enhancer of kinase suppressor of Ras 1)
- COG7 (component of oligomeric golgi complex 7)
- CPED1 (cadherin like and PC-esterase domain containing 1)
- DACT2 (dishevelled binding antagonist of beta catenin 2)
- DISC1 (DISC1 scaffold protein)
- EFCAB13 (EF-hand calcium binding domain 13)
- FGFR4 (fibroblast growth factor receptor 4)
- FOXN2 (forkhead box N2)
- GBP1 (guanylate binding protein 1)
- GPALPP1 (GPALPP motifs containing 1)
- GPC3 (glypican 3)
- HABP2 (hyaluronan binding protein 2)
- KDF1 (keratinocyte differentiation factor 1)
- LCP1 (lymphocyte cytosolic protein 1)
- LEPR (leptin receptor)
- LSM14A (LSM14A mRNA processing body assembly factor)
- MED31 (mediator complex subunit 31)
- MPHOSPH8 (M-phase phosphoprotein 8)
- MT1E (metallothionein 1E)
- MUL1 (mitochondrial E3 ubiquitin protein ligase 1)
- NCOA4 (nuclear receptor coactivator 4)
- NFX1 (nuclear transcription factor, X-box binding 1)
- NLRC3 (NLR family CARD domain containing 3)
- PAPPA (pappalysin 1)
- PI4K2A (phosphatidylinositol 4-kinase type 2 alpha)
- POLG (DNA polymerase gamma, catalytic subunit)
- PPP2R5C (protein phosphatase 2 regulatory subunit B'gamma)
- RALA (RAS like proto-oncogene A)
- RASSF10 (Ras association domain family member 10)
- RBBP5 (RB binding protein 5, histone lysine methyltransferase complex subunit)
- REEP4 (receptor accessory protein 4)
- RETREG3 (reticulophagy regulator family member 3)
- RRN3 (RNA polymerase I transcription factor RRN3)
- SMC5 (structural maintenance of chromosomes 5)
- SOWAHB (sosondowah ankyrin repeat domain family member B)
- STEAP3 (STEAP3 metalloreductase)
- SYNRG (synergin gamma)
- TXNDC5 (thioredoxin domain containing 5)
- UBD (ubiquitin like modifier D)
- UBQLN4 (ubiquilin 4)
- UFL1 (UFM1 specific ligase 1)
- UFM1 (ubiquitin fold modifier 1)
- XIAP (X-linked inhibitor of apoptosis)
- XRCC6 (X-ray repair cross complementing 6)
- ZFYVE26 (zinc finger FYVE-type containing 26)
- ZNF345 (zinc finger protein 345)
